# RNA polymerase II CTD heptapeptide repeat S2 kinase activity

Organism: Macaca mulatta
Source: Gene Ontology annotations
Aspect: molecular function
Evidence codes: IEA electronic annotation

Catalysis of the reaction: ATP + RNA polymerase II large subunit CTD heptapeptide repeat (consensus YSPTSPS) = ADP + H+ + RNA polymerase II large subunit phosphoserine (position 2).

Genes annotated directly (1):
- CDK11 (cyclin dependent kinase 11): enables, IEA

Identifier: GO:0140834
Synonyms: RNA polymerase II C-terminal domain S2 kinase activity
Parent terms: is a RNA polymerase II CTD heptapeptide repeat kinase activity
